# Six3 (sine oculis-related homeobox 3)

Organism: Mus musculus
Source: RegNetwork

Targets (3):
Tle5, Eya1, Tle4
